Relations of Homo sapiens EGR2 in curated interaction databases, through Pathway Commons

EGR2 interacts with ACP5 (IntAct/BioGRID/HPRD) [PMID 16169070]; ARHGEF19 (BIND) [PMID 11909874]; ATF2 (BIND) [PMID 15546613]; ATP1B1 (BIND) [PMID 11909874]; BGLAP (BIND) [PMID 11909874]; BPGM (IntAct/BioGRID) [PMID 21988832]; BRINP2 (BIND) [PMID 11909874]; C1orf35 (BIND) [PMID 11909874]; CDC20 (BIND) [PMID 11909874]; COP1 (BIND) [PMID 11909874]; CSRP1 (BIND) [PMID 11909874]; CTNNB1 (BIND) [PMID 15592430, 15829968]; CYP4A11 (BIND) [PMID 11909874]; DDX39A (BioGRID) [PMID 32393512]; DNALI1 (BIND) [PMID 11909874]; DNMT3L (BioGRID) [PMID 24952347]; DTX1 (BioGRID) [PMID 19592273]; E2F1 (BIND) [PMID 10766737, 11799067]; E2F2 (BIND) [PMID 11909874]; E2F3 (BIND) [PMID 10766737]; E2F4 (BIND) [PMID 10766737, 11799067, 15525513, 15782160]; EBNA1BP2 (BIND) [PMID 11909874]; FAAH (BIND) [PMID 11909874]; FASLG (BIND) [PMID 11909874]; GOLGA2 (BioGRID) [PMID 26871637].
EGR2 interacts with H2AC20 (BIND) [PMID 11909874]; H2AC25 (BIND) [PMID 11909874]; HCFC1 (IntAct/BioGRID/HPRD) [PMID 14532282]; HSD17B7 (BIND) [PMID 11909874]; ITGB3BP (BIND) [PMID 11909874]; JPT2 (IntAct/BioGRID) [PMID 21988832]; JUN (BIND) [PMID 11909874, 15546613, 16007074]; KAT5 (BIND) [PMID 15829968]; KCNAB2 (BIND) [PMID 11909874]; LGALS8 (BIND) [PMID 11909874]; LHX4 (BIND) [PMID 11909874]; MAN1A2 (BIND) [PMID 11909874]; MBD2 (BIND) [PMID 14633992]; MBD3 (BIND) [PMID 14633992]; MCL1 (BIND) [PMID 11909874]; MCRS1 (BioGRID) [PMID 32296183]; MED31 (IntAct/BioGRID/HPRD) [PMID 16169070]; NAB2 (BioGRID) [PMID 21836637]; NDUFS2 (IntAct/BioGRID) [PMID 21988832]; NFATC1 (BioGRID) [PMID 12560487]; NR5A2 (BIND) [PMID 11909874]; NRF1 (BIND) [PMID 15525513]; ONECUT1 (BIND) [PMID 14988562]; PARP1 (BIND) [PMID 11909874]; PDE4DIP (BioGRID) [PMID 26871637].
EGR2 interacts with PEX19 (BIND) [PMID 11909874]; PI4KB (BIND) [PMID 11909874]; PINK1 (BIND) [PMID 11909874]; PIP5K1A (BIND) [PMID 11909874]; PLPP3 (BIND) [PMID 11909874]; POGZ (BIND) [PMID 11909874]; PSEN2 (BIND) [PMID 11909874]; PSMB4 (BIND) [PMID 11909874]; PSMD4 (BIND) [PMID 11909874]; PTGS2 (BIND) [PMID 11909874]; RAD54L (BIND) [PMID 11909874]; RBL2 (BIND) [PMID 15525513]; RBM11 (IntAct) [PMID 32814053]; RBM15B (IntAct/BioGRID) [PMID 21988832]; RFX5 (BIND) [PMID 11909874]; RGS4 (BIND) [PMID 11909874]; RIMKLB (IntAct/BioGRID) [PMID 21988832]; RPL7L1 (IntAct/BioGRID) [PMID 21988832]; RUVBL2 (BIND) [PMID 15829968]; S100A4 (BIND) [PMID 11909874]; SAMD13 (BIND) [PMID 11909874]; SELENBP1 (BIND) [PMID 11909874]; SERPINB13 (BIND) [PMID 15829968]; SHC1 (BIND) [PMID 11909874]; SLC2A5 (BIND) [PMID 11909874].
EGR2 interacts with SNAI1 (IntAct/BioGRID) [PMID 26186194, 28514442, 33961781]; SNX27 (BIND) [PMID 11909874]; SOX10 (HPRD) [PMID 16582099]; SOX8 (HPRD) [PMID 16582099]; SPRR1A (BIND) [PMID 11909874]; SRA1 (BioGRID) [PMID 20398657]; TAF1 (BIND) [PMID 15988478]; TNFSF18 (BIND) [PMID 11909874]; TP53BP2 (BIND) [PMID 11909874]; TP63 (BIND) [PMID 15944736]; TRAF5 (BIND) [PMID 11909874]; TRIM58 (BIND) [PMID 11909874]; TUFT1 (BIND) [PMID 11909874]; UBE2I (BioGRID) [PMID 21836637]; VPS72 (BIND) [PMID 11909874]; WEE2-AS1 (BioGRID) [PMID 36168628]; WWP2 (BioGRID) [PMID 19651900]; XPR1 (BIND) [PMID 11909874]; ZNF687 (BIND) [PMID 11909874].